Organism: Mus musculus
Source: miEAA, miRTarBase mature

microRNAs (6):
mmu-miR-149-5p mmu-miR-19b-3p mmu-miR-301b-3p mmu-miR-541-5p mmu-miR-7b-5p mmu-miR-9-5p

microRNA set: Klf7
